Gene set: Piccolo NuA4 histone acetyltransferase complex (GO:0032777)
Species: Danio rerio
Database: FishEnrichr library GO Cellular Component 2018
Set type: genes annotated to a Gene Ontology cellular component

Genes (9):
- epc1a (enhancer of polycomb 1a)
- epc1b (enhancer of polycomb 1b)
- epc2 (enhancer of polycomb 2)
- kat5a (lysine acetyltransferase 5a)
- kat5b (lysine acetyltransferase 5b)
- kat6a (lysine acetyltransferase 6A)
- kat6b (lysine acetyltransferase 6B)
- kat7a (lysine acetyltransferase 7a)
- kat7b (lysine acetyltransferase 7b)
